Organism: Mus musculus
Source: Enrichr library ENCODE TF ChIP-seq 2015
Set type: target genes near binding peaks of a transcription factor in ChIP experiments
Resource: http://genome.ucsc.edu/ENCODE/downloads.html

Genes (2000):
1110006O24Rik, 1700003D09Rik, 1700007L15Rik, 1700066M21Rik, 1700084E18Rik, 1700102P08Rik, 1700105P06Rik, 1700113A16Rik, 1700120K04Rik, 1700123M08Rik, 1810012K16Rik, 1810024B03Rik, 1810030O07Rik, 1810055G02Rik, 1810062G17Rik, 2310011J03Rik, 2510039O18Rik, 2610507I01Rik, 2810013P06Rik, 2810029C07Rik, 2810408I11Rik, 2810454H06Rik, 2900005J15Rik, 2900009J06Rik, 2900060B14Rik,
2900097C17RIK, 3110001I22RIK, 3110045C21Rik, 4732491K20Rik, 4921531C22Rik, 4930558J18Rik, 4930579G24Rik, 4930590J08Rik, 4933432I03Rik, 5430405H02Rik, 5430416N02Rik, 5730405O15Rik, 6330418K02Rik, 6330549D23Rik, 6430562O15Rik, 6820431F20Rik, 9130024F11Rik, 9130401M01Rik, 9330159M07Rik, 9530051G07Rik, 9930012K11Rik, A230020J21Rik, A230072C01Rik, A330035P11Rik, A330069E16Rik,
A430005L14Rik, A530088E08Rik, A630066F11Rik, A730017L22Rik, A930015D03Rik, AA414768, AA543186, Aacs, Aars2, Abcb10, Abcb1b, Abcc10, Abcc4, Abcf1, Abhd12, Abhd16a, Abhd17a, Abhd6, Abhd8, Abt1, Abtb2, Abtb3, Acad10, Acad12, Acads,
Acat1, Acbd3, Acer3, Acin1, Acly, Acot9, Acox1, Acsl3, Actn4, Actr10, Acy1, Acyp1, Ada, Adam10, Adam15, Adam1a, Adat3, Adk, Adnp2, Adprhl1, Adprm, Adsl, Afg2b, Afg3l2, Ago1,
Ahctf1, Ahcyl2, Ahr, AI597479, AI846148, Aifm1, Aifm2, Aimp2, Airn, AK010878, Akap1, Akap8, Akr7a5, Alas1, Aldh2, Aldh3a2, Aldh9a1, Alg14, Amacr, Ammecr1, Ampd2, Anapc1, Anapc16, Anapc5, Angptl1,
Ankib1, Ankra2, Ankrd52, Ankrd9, Anks1, Ano7, Anp32e, Anxa4, Anxa6, Aoc2, Aoc3, Ap2a1, Ap2b1, Ap3m1, Ap5b1, Ap5m1, Apc, Aph1a, Apip, Aplp2, Apoe, Apool, App, Appl1, Aptx,
Araf, Arap1, Arb2a, Arcn1, Arel1, Arfgap2, Arfip1, Arhgap18, Arhgap27, Arhgap35, Arhgef25, Arid3a, Arid5a, Arih2, Arl15, Arl16, Arl4d, Arl5a, Arln, Armc10, Armc6, Armc7, Armc8, Armcx2, Armcx5,
Arpc1a, Arpc2, Arpc4, Arrdc1, Arv1, Ascc2, Ascc3, Ash2l, Asl, Asnsd1, Atad2, Atad2b, Atf2, Atf3, Atf5, Atf6b, Atf7, Atg4b, Atg4d, Atg5, Atl1, Atl2, Atox1, Atp1b3, Atp5f1d,
Atp5mc1, Atp5mj, Atp5mk, Atp5pd, Atp6ap2, Atp6v0a2, Atp6v0c, Atp6v1e1, Atp8b3, Atpsckmt, Atrip, Atrn, AU022252, AU040320, Avil, Avl9, Avpr2, Axin1, B3gnt9, B4galt3, Babam2, Bach1, Bag4, Bag5, Bag6,
Bahd1, Baiap2, Baiap2l2, Baz1a, Baz1b, Bbs1, Bbs10, BC002163, BC016423, BC028528, BC029214, BC031361, BC037034, BC049762, BC051142, BC051226, BC055324, Bcam, Bcap31, Bcl10, Bcl2l11, Bcl2l13, Bcl3, Becn1, Bet1,
Bfar, Birc2, Birc6, Blmh, Bloc1s4, Bltp1, Bltp2, Blvra, Bmp8a, Bnip1, Bod1, Bola1, Bop1, Bora, Brap, Brca2, Brcc3, Brd8, Brk1, Brms1l, Bsg, Btbd1, Btbd19, Btbd6, Btg2,
Bud31, Bysl, C030006K11Rik, C030037D09Rik, C1galt1c1, C920021L13Rik, Cabyr, Cad, Calu, Caml, Camsap2, Camta1, Cant1, Canx, Capn7, Card19, Casp8, Casp9, Cat, Catsper2, Catsperd, Cbarp, Cbfa2t3, Cbl, Cbx6,
Cbx8, Ccdc116, Ccdc127, Ccdc134, Ccdc167, Ccdc174, Ccdc18, Ccdc24, Ccdc25, Ccdc40, Ccdc43, Ccdc51, Ccdc85b, Ccdc9, Ccdc97, Ccndbp1, Ccnf, Ccnk, Ccnq, Ccnt2, Cct6b, Cd151, Cd19, Cd320, Cd81,
Cdadc1, Cdc14a, Cdc20, Cdc25b, Cdc37l1, Cdc42bpb, Cdc42se2, Cdca4, Cdca8, Cdip1, Cdk10, Cdk16, Cdk17, Cdkl5, Cdkn1a, Cdkn1b, Cdkn2aip, Cebpb, Cebpz, Celf1, Cenatac, Cenpi, Cenpl, Cenpn, Cenpo,
Cenpv, Cep192, Cep250, Cep295, Cep72, Cep85, Cep85l, Cers2, Cggbp1, Chchd7, Chd1, Chd4, Chek2, Chka, Chmp5, Chst3, Chtf18, Ciao3, Ciapin1, Cilp2, Cisd3, Ciz1, Ckap2, Cks1b, Clcc1,
Clcn7, Cldn15, Clec2i, Clic1, Clk4, Clp1, Clpp, Cltb, Cmtm6, Cmtr1, Cnnm3, Cnnm4, Cnot1, Cnot11, Cnot2, Cnot8, Coa7, Coa8, Cog1, Colgalt1, Commd2, Commd7, Copa, Copg2, Cops6,
Coq7, Coq9, Coro7, Cox4i1, Cox5a, Cox5b, Cox6a1, Cox6b2, Cox7a2, Cox8b, Cpeb2, Cplane1, Cpne1, Cpne2, Cpox, Cpsf6, Cpt1b, Creg1, Crim1, Cript, Crlf3, Crtc1, Cry2, Cs, Csk,
Csnk1d, Csnk1g3, Csnk2a1, Csnk2b, Csrnp2, Cst3, Cstb, Cstf2, Ctnnb1, Ctr9, Ctss, Ctsw, Ctu2, Cul1, Cwf19l2, Cyb561d1, Cyp20a1, Cyp2t4, Cyp4f13, Cyp4f16, Cyp4f41-ps, D2hgdh, D930048N14Rik, Daglb, Dars2,
Daxx, Dazap1, Dbt, Dcaf5, Dclk2, Dcp1a, Ddb2, Ddhd2, Ddi2, Ddit4l, Ddx11, Ddx19a, Ddx21, Ddx27, Ddx28, Ddx41, Ddx46, Ddx50, Ddx51, Ddx54, Ddx6, Dennd1b, Dennd1c, Desi2, Dexi,
Dgat1, Dgcr2, Dguok, Dhcr24, Dhdds, Dhdh, Dhrs1, Dhx16, Dhx33, Dhx35, Dhx37, Dhx40, Diablo, Diaph1, Dlat, Dmac2l, Dna2, Dnaaf2, Dnah10, Dnaja4, Dnajb1, Dnajb2, Dnajc1, Dnajc13, Dnajc27,
Dnajc3, Dnm2, Dnph1, Dok3, Dolk, Dot1l, Dph5, Dph6, Dpm1, Dpm2, Dpp3, Dpp9, Dsn1, Dtl, Dtnbp1, Dus1l, Dus2, Dus3l, Dusp11, Dusp12, Dusp19, Dusp23, Dusp8, Dxo, Dynlrb1,
Dyrk1b, Dyrk2, E130018N17Rik, E2f5, E330020D12Rik, Eaf1, Ebi3, Eci1, Ecsit, Edc3, Edem2, Eef1akmt1, Eef1akmt2, Eefsec, Eeig1, Efhd2, Eif1ax, Eif2ak1, Eif2ak2, Eif2b1, Eif2b3, Eif2b5, Eif2d, Eif2s3x, Eif3c,
Eif3i, Eif4e2, Eif4g3, Eloa, Elp2, Elp3, Elp6, Emc10, Emc6, Emc7, Emc8, Emd, Emg1, Eml4, Endog, Eno2, Eno3, Ensa, Epb41, Epop, Eps15l1, Eps8l1, Ercc6, Erlec1, Ern1,
Esd, Espl1, Esrp2, Ets1, Exo5, Exoc5, Exoc6, Exosc10, Exosc4, Extl2, Extl3, Ezr, Fahd1, Fam107b, Fam117b, Fam120b, Fam13b, Fam174c, Fam222b, Fanca, Farsa, Fastk, Fbf1, Fbh1, Fbxl12,
Fbxl18, Fbxl20, Fbxl6, Fbxl8, Fbxo10, Fbxw11, Fbxw2, Fbxw4, Fbxw5, Fcf1, Fchsd1, Fech, Fem1b, Fez2, Fgd2, Fgd3, Fgl2, Fibp, Fkbp15, Fkbp4, Flii, Flna, Flnb, Fnbp4, Fnip1,
Focad, Foxn2, Foxo1, Foxo3, Frmd6, Frmd8, Ftl1, Ftsj3, Fuca1, Fundc2, Fxr1, Fyn, Fyttd1, G6pdx, Gabarap, Gabbr1, Galc, Galk1, Gan, Ganab, Gapdh, Gas2l1, Gatd1, Gclc, Gcsh,
Gdi1, Gem, Gemin7, Get4, Ggcx, Ggnbp2, Ghrl, Gid4, Ginm1, Glb1, Gle1, Glmn, Glod4, Gls, Glt8d1, Glul, Gm10033, Gm10069, Gm10804, Gm13283, Gm14634, Gm15545, Gm15787, Gm16023, Gm16576,
Gm20324, Gm20604, Gm20605, Gm2a, Gm4013, Gm4532, Gm4890, Gm5134, Gm5176, Gm6548, Gm6787, Gmip, Gmnn, Gmpr2, Gnai2, Gnas, Gnmt, Gnpda2, Gnptg, Golga3, Golph3l, Gp5, Gpank1, Gpatch11, Gpatch3,
Gpatch8, Gpbar1, Gphr, Gpn2, Gpn3, Gpr132, Gpr180, Gpr19, Gpr62, Gprasp1, Gpsm3, Gpx4, Gramd1a, Grcc10, Grhpr, Grina, Gss, Gstcd, Gstm4, Gstp1, Gstt2, Gtf2h3, Gtf2h4, Gtf2h5, Gtf3a,
Gtf3c2, Gtpbp4, Gtpbp6, Gtse1, H2-Ab1, H2-DMb1, H2-Eb1, H2-K1, H2-K2, H2-M10.1, H2-Q4, H2-T23, H2ac15, H2ac22, H2az1, H2az2, H2bc12, H2bc15, H2bc4, H3c1, H3c2, H3c6, H4c14, Hace1, Hars1,
Hars2, Haus2, Haus4, Haus6, Haus8, Hccs, Hcfc2, Hdac6, Hdgfl2, Hdlbp, Helz, Helz2, Hemk1, Hes6, Hgh1, Hgs, Hgsnat, Hhex, Hic2, Higd1a, Hinfp, Hip1r, Hira, Hk1os, Hltf,
Hmbs, Hmg20a, Hmgb3, Hmgcl, Hmgn5, Hmgxb3, Hmox1, Hmox2, Hnrnpd, Hnrnpll, Hnrnpr, Hnrnpul2, Homer3, Hpdl, Hps6, Hscb, Hsd17b1, Hsd17b10, Hsd17b8, Hsf1, Hspa14, Hspa8, Htatsf1, Hvcn1, Hycc1,
Hyou1, Iah1, Iba57, Icam1, Id2, Idh2, Idh3b, Ids, Ier3, Ier5l, Ifi30, Ifnar1, Ifrd2, Ift140, Imp3, Igf2r, Ik, Il10rb, Il11ra1, Il17ra, Il2rg, Il4ra, Il6ra, Ilkap, Imp4,
Impa1, Inafm1, Inca1, Inhbe, Inka1, Inka2, Ino80c, Inpp1, Insl3, Ints12, Ints3, Ints6l, Ipo4, Ipo9, Iqcb1, Iqgap1, Irak1, Irak2, Isca2, Isg20l2, Isl2, Ist1, Itch, Itm2b, Itpa,
Itpr3, Itpripl1, Jak1, Jmjd7, Jpt1, Jtb, Kansl2, Kantr, Kat5, Kat6a, Kat7, Katnbl1, Kcnab3, Kcnc3, Elk1, Kcnj13, Kcnk5, Kctd10, Kctd11, Kctd13, Kctd18, Kctd2, Kctd3, Kctd5, Kdg4,
Kdm2a, Kdm5b, Kif18b, Kif20a, Mpp1, Kif22, Kif2c, Kifc1, Kiss1r, Sco1, Kiz, Klc1, Klc2, Klf16, Klhdc9, Klhl11, Klhl21, Klhl7, Kpna3, Krit1, Ksr2, Kyat3, L2hgdh, Lage3, Lamtor1,
Larp4b, Las1l, Lat, Ldah, Ldb1, Leng8, Letm2, Lgals1, Lgals6, Lgr4, Lig3, Limk2, Lims1, Tgs1, Lin9, Lman2, Lmbr1l, Lmf1, Lmna, Lmnb2, LOC547349, Lonp1, Lrch4, Lrp10, Lrp4, Lrpap1,
Lrrc14, Lrrc4, Lrrc56, Lrrc57, Lrrc58, Lrrcc1, Lrrd1, Lsm12, Lsm14b, Lsm2, Lsm7, Luc7l, Ly75, Ly96, Lyar, Lyrm7, Lztr1, Lzts3, Mab21l3, Mad2l1, Mad2l1bp, Mafk, Mageb3, Maged1, Magee1,
Mageh1, Magt1, Mamdc4, Man1a, Man2b1, Manba, Manbal, Map1lc3b, Map1s, Map2k1, Map2k3, Map2k3os, Map2k4, Map2k5, Map4k1, Map4k5, Mapkapk5, Marcksl1, Mark3, Mars1, Mast3, Mastl, Mau2, Max, Maz,
Mbd5, Mblac1, Mboat7, Mbtd1, Mcfd2, Mcm2, Mcm8, Mcrip1, Mcts1, Mdc1, Mea1, Meaf6, Mecp2, Med21, Med26, Med28, Med29, Memo1, Mettl14, Mettl18, Mettl23, Mettl25b, Mettl3, Mettl6, Mfn1,
Mgmt, Mical1, Micos13, Mideas, Midn, Mier1, Mier2, Mink1, Mir101b, Mir1892, Mir1900, Mir1932, Mir24-1, Mir25, Mir3066, Mir3074-1, Mir3112, Mir320, Mir3474, Mir5119, Mir5122, Mir5134, Mir671, Mir707, Mir718,
Mir877, Mir93, Mir98, Mirlet7f-1, Mkrn1, Mlf2, Mlh1, Mmgt1, Mms22l, Mob2, Mob4, Mocs3, Mospd1, Mospd3, Mpc2, Mphosph10, Mpst, Mpz, Mrfap1, Mri1, Mrm3, Mrpl14, Mrpl15, Mrpl2, Mrpl28,
Mrpl38, Mrpl39, Mrpl40, Mrpl9, Mrps16, Mrps17, Mrps18a, Mrps24, Mrps30, Mrps35, Mrps6, Mrs2, Msh2, Msh3, Msl3, Msrb1, Mta2, Mtch1, Mtch2, Mtcp1, Mterf2, Mtf1, Mtf2, Mtfmt, Mthfsd,
Mtln, Mtmr1, Mtrex, Mtrfr, Mttp, Mtx2, Mul1, Mutyh, Mvp, Mybpc3, Myl12a, Myl12b, Mylpf, Myo15a, Myo1e, Myo1f, Myo5a, Myo9b, Naa10, Naa15, Naaa, Nabp1, Nadk, Naga, Nagk,
Nampt, Nat9, Ncapg, Ncaph, Ncbp1, Ncdn, Nck1, Nckipsd, Ncln, Ncoa3, Ndor1, Ndst2, Ndufa1, Ndufa12, Ndufa2, Ndufaf7, Ndufb5, Ndufb8, Ndufc1, Ndufs5, Ndufv2, Nedd1, Nedd4, Nek4, Nelfcd,
Nelfe, Nemf, Neu1, Nfe2l2, Nfkb1, Nfkb2, Nfkbiz, Nfrkb, Nfyb, Ngly1, Nherf1, Nhp2, Niban2, Nin, Ninl, Nipsnap3b, Nit2, Nkapl, Nkiras2, Nlgn3, Nln, Nmb, Noc4l, Nom1, Nono,
Nop9, Notch2, Npc2, Npcd, Nprl3, Nr2c2, Sf1, Nrbp1, Nrm, Nsrp1, Nsun5, Nsun6, Nt5c3b, Nthl1, Ntmt1, Nubp1, Nudt17, Nudt4, Nudt6, Nudt8, Numbl, Nup107, Nup160, Nup188, Nupr2,
Oaz2, Odf2, Ogg1, Optn, Orc3, Orc4, Orc6, Orm2, Orm3, Ormdl2, Osm, Ostm1, Otud6b, Otud7b, Ovca2, Oxld1, P2rx4, P3h1, P4ha1, P4htm, Paf1, Pafah1b1, Paip2b, Pak2, Pals1,
Pank4, Panx1, Papolg, Pard6b, Parp1, Pcbd2, Pccb, Pcgf3, Pcid2, Pcmt1, Pcnt, Pcp2, Pcyt2, Pdap1, Pdcd10, Pdcd2, Pdcd5, Pdcd7, Pdcl, Pdcl3, Pdgfa, Pdhx, Pdia2, Pdia6, Pdlim7,
Pdpk1, Pdss1, Pdxk-ps, Pdzd11, Pecr, Peds1, Pelp1, Pex3, Pex6, Pfdn6, Pgam5, Pigf, Pgm2, Pgrmc1, Phaf1, Phb2, Phc3, Phf11b, Phf21b, Phf6, Phf8, Pias1, Pigh, Pigk, Pigl,
Pigm, Pigq, Pigs, Pigyl, Pim3, Pip4k2c, Pisd, Pisd-ps1, Pisd-ps3, Pitpna, Pitpnb, Pitrm1, Pkmyt1, Pkp2, Pla2g4b, Plcl1, Plekha4, Plekhb2, Plekhg3, Plekhh3, Plekhm2, Plekhm3, Plekho2, Plk2, Plk3,
Plk4, Pllp, Plod1, Plod3, Plpp1, Plpp2, Plscr3, Plxna3, Plxnd1, Pmf1, Pmm1, Pms2, Pnn, Pnpla2, Pnpla3, Pola2, Polb, Pold3, Poldip2, Pole4, Rpa2, Polr2b, Polr2i, Polr2j, Polr2k,
Polr3b, Polr3c, Polr3d, Polr3g, Pom121, Pomt2, Pot1a, Ppa1, Ppa2, Ppargc1b, Ppcdc, Ppfibp1, Ppie, Ppif, Ppifos, Ppil3, Ppil4, Ppm1g, Ppp1cc, Ppp1r15a, Ppp1r2, Ppp1r36dn, Ppp1r3f, Ppp2r5d, Ppp3ca,
Ppp3cc, Ppp4r3a, Praf2, Pram1, Prc1, Prex1, Primpol, Prkab1, Prkag1, Prkca, Pkd1, Prkx, Prmt2, Prmt2ip, Prmt7, Prnp, Prox2, Prps2, Prpsap1, Prpsap2, Prr5, Prrt2, Psd4, Psma2, Psma5,
Psma6, Psmc3, Psmd10, Psmd4, Psmd8, Psme1, Psme2, Pspc1, Ptcd2, Ptdss1, Ptgr2, Ptpa, Ptpn1, Ptpn11, Ptpn2, Ptpn6, Ptrhd1, Pttg1ip, Pura, Pus7, Pycr1, Pycr2, Qpctl, Qrich1, Qsox1,
Qsox2, R3hcc1l, R3hdm4, Rab10, Rab11b, Rab11fip1, Rab14, Rab1b, Rab20, Rab26, Rab3gap2, Rab5a, Rab5b, Rab5if, Rab8b, Rabep1, Rabep2, Rac1, Rad21, Rad52, Ramac, Ramacl, Ranbp3, Rars2, Rasa1,
Rasa2, Rasl11b, Rbck1, Rbm10, Rbm12, Rbm27, Rbm42, Rbm5, Rbm6, Rbm8a, Rbx1, Rc3h1, Rce1, Rcsd1, Pan2, Recql4, Rela, Renbp, Repin1, Retsat, Rexo4, Rfxap, Rgmb, Rgs2, Rhoa,
Rilp, Ring1, Rint1, Riok1, Riox1, Rit1, Rmdn3, Rmi2, Rmp24, Rnaseh2a, Rnaseh2b, Rnd1, Rnf103, Rnf11, Rnf111, Rnf113a1, Rnf115, Rnf135, Zfp36, Rnf149, Rnf166, Rnf19a, Rnf2, Rnf214, Rnf34,
Rnf41, Rnf6, Rnf8, Rnft1, Rnpep, Rnps1, Rnu12, Rom1, Rp2, Rpa1, Rpap1, Rpap2, Rpe, Rpf1, Rpp21, Rps19bp1, Rps6ka5, Rpusd1, Rpusd2, Rpusd4, Rrh, Rrp15, Rrs1, Rsph9, Rtcb,
Rtf1, Rtf2, Rtn3, Rtn4, Runx3, Rwdd4a, Safb, Samd8, Samhd1, Samm50, Samtor, Sapcd2, Sar1a, Sarnp, Satb2, Saxo6, Sbds, Sbno2, Scaf4, Scaf8, Scamp4, Scaper, Scg5, Sdc4, Sdf2,
Sdha, Sdhc, Sec16a, Sec23b, Sec24b, Sec31b, Sec61a2, Selenoi, Selenot, Selplg, Sema7a, Septin2, Serac1, Serf2, Serhl, Serpinc1, Sertad1, Sf3b1, Sf3b2, Sf3b5, Sf3b6, Sfn, Sfpq, Sgf29, Sh2b2,
Sh3glb2, Sh3pxd2b, Siah1a, Sike1, Sil1, Simc1, Sir2l1, Siral2, Sirpa, Sirt1, Six1, Skic2, Slain2, Slc10a3, Slc12a9, Slc16a10, Slc16a13, Slc25a15, Slc25a2, Slc25a30, Slc25a33, Slc25a42, Slc25a43, Slc25a44, Slc25a51,
Slc26a2, Slc29a2, Slc2a1, Slc2a8, Slc30a1, Slc30a7, Slc33a2, Slc35a1, Slc35a3, Slc35b3, Slc35d1, Slc35d2, Slc35f6, Slc38a10, Slc38a12, Slc39a1, Slc39a14, Slc39a2, Slc41a1, Slc43a3, Slc44a2, Slc44a4, Slc52a2, Slc5a3, Slc61a1,
Slc66a1, Slc6a8, Slc72a1, Slc75a1, Slc7a6, Slc7a6os, Slc9a1, Slfn3, Sltm, Slx9, Smad5, Smarca4, Smchd1, Smg6, Smim22, Smox, Smpd1, Smu1, Smurf2, Smyd3, Smyd4, Snap29, Snapc4, Snd1, Snip1,
Snora31, Snora34, Snora64, Snora68, Snord23, Snord67, Snord99, Snrnp200, Snrnp35, Snrnp40, Snrnp48, Snrnp70, Snrpb, Snrpd3, Snu13, Snupn, Snx1, Snx21, Snx29, Snx6, Soat1, Acat2, Sos1, Spaca4, Spag7,
Spdl1, Spdyaos, Specc1l, Spg11, Spg7, Spi1, Spmip10, Spopl, Sppl2b, Spr, Sptan1, Sptlc1, Sptssa, Spty2d1, Srbd1, Add1, Srp68, Srp72, Srr, Srsf1, Srsf4, Srsf9, Ss18l2, Ssb, Ssh2,
Ssr2, Ssr4, Ssrp1, Ssx2ip, St6galnac4, St6galnac6, Stambp, Stard3, Stard3nl, Stat2, Stat5b, Stat6, Stau1, Stimate, Stk38, Stk4, Stradb, Strn3, Stt3b, Stx5a, STXBP3A, Sugp1, Sun2, Supt20, Supt6,
Surf4, Suv39h1, Sv2a, Syap1, Sympk, Syncrip, Syne4, Synj2bp, Tacc1, Taf1, Taf2, Taf3, Taf4b, Taf5, Taf8, Tagln, Tango2, Taok1, Tapbp, Tars2, Tars3, Tax1bp3, TAZ, Tbc1d10a, Tbc1d16,
Tbc1d24, Tbc1d5, Tbcb, Tbl1x, Tbl3, Tbpl1, Tceal9, Tcf12, Tcf19, Tcf25, Tcp11x2, Tdp1, Tdp2, Tex10, Tex38, Tfcp2, Tfe3, Tfg, Tgfbrap1, Tgoln1, Thap3, Thap4, Them4, Thoc2, Thoc5,
Thoc6, Ticrr, Timm44, Tiprl, Tlcd5, Tlnrd1, Tm6sf2, Tm9sf2, Tma7, Tmc8, Tmco4, Tmco6, Tmed9, Tmem106b, Tmem120b, Tmem143, Tmem169, Tmem183a, Tmem190, Tmem201, Tmem203, Tmem220, Tmem221, Tmem222, Tmem223,
Tmem234, Tmem243, Tmem35b, Tmem50a, Tmem64, Tmem68, Tmem9b, Tmppe, Tnf, Tnfaip8l1, Tnfrsf12a, Tnfrsf14, Tnfrsf22, Tnpo3, Tnrc6c, Tob1, Toe1, Togaram1, Tomm22, Tomm34, Tomm6os, Tomm7, Top1, Top3a, Tor1a,
Tor1b, Tpm4, Tradd, Traf3ip2os1, Trak2, Tram2, Trappc11, Trim25, Trim33, Trim45, Trim65, Trim68, Trip12, Trir, Trmt44, Trp53bp2, Trp53cor1, Trpm4, Tsc2, Tsen34, Tsfm, Tspan5, Tsr3, Tssc4, Tssk6,
Tstd2, Ttc14, Ttc27, Ttc38, Ttf2, Tti2, Ttll12, Ttll4, Tuba1b, Tubb2a, Tubb2b, Tubb4b, Tubb6, Tubg1, Tubgcp6, Tug1, Tvp23b, Txlng, Txndc9, Txnl4a, Tyw3, U2surp, Uap1, Uba1, Ubac1,
Ube2a, Ube2b, Ube2d-ps, Ube2e1, Ube2l3, Ube2v1, Ube2w, Ube3b, Ubiad1, Ubl4a, Ubr1, Ubxn2a, Ubxn4, Ubxn7, Uck1, Uggt1, Uimc1, Ulk1, Ulk2, Ulk3, Ulk4, Umps, Unc119, Uqcc1, Uqcc2,
Uqcc6, Uqcrb, Uqcrc2, Uqcrfs1, Usb1, Uso1, Usp11, Usp19, Usp20, Usp21, Usp34, Usp47, Usp5, Utp11, Utp14a, Utp14b, Utp15, Utp23, Uvssa, Uxt, Vamp2, Vars2, Vasp, Vcl, Vcpip1,
Vdac1, Vegfa, Vhl, Vma12, Vma22, Vps13c, Vps16, Vps37a, Vps51, Wars1, Was, Washc1, Wdhd1, Wdr20, Wdr25, Wdr43, Wdr5, Wdr53, Wdr62, Wdr73, Wdr74, Whr1, Wnk4, Wtap, Wwtr1,
Xkr8, Xpa, Xpo4, Xrcc3, Xrcc5, Xrcc6, Xrn2, Xylt2, Yeats4, Ykt6, Ylpm1, Ypel3, Ythdf2, Ywhag, Zbtb14, Zbtb17, Zbtb3, Zbtb4, Zbtb41, Zbtb43, Zbtb49, Zbtb7b, Zbtb9, Zc3h10, Zc3h18,
Zc3hav1l, Zcchc18, Zcchc2, Zdhhc17, Zdhhc24, Zdhhc7, Zdhhc9, Zfand2a, Zfand4, Zfp12, Zfp148, Zfp160, Zfp213, Zfp229, Zfp251, Pex1, Zfp267, Zfp280c, Zfp282, Zfp3, Zfp316, Zfp322a, Zfp324, Zfp346, Zfp369,
Zfp39, Zfp397, Zfp410, Zfp438, Zfp456, Zfp46, Zfp472, Zfp51, Zfp593, Zfp607a, Zfp617, Zfp637, Zfp653, Zfp668, Zfp696, Zfp706, Zfp709, Zfp764l1, Zfp781a, Zfp784, Zfp799, Zfp81, Zfp811, Zfp82, Zfp830,
Zfp846, Zfp865, Zfp866, Zfp867, Zfp869, Zfp87, Zfp871, Zfp873, Zfp930, Zfp956, Zfp958, Zfp961, Zfp994, Zkscan14, Zkscan3, Zkscan8, Zmat1, Zmym1, Zmynd12, Zmynd19, Zranb2, Zscan12, Zscan21, Zswim3

Gene list: POLR2AphosphoS2 CH12.LX mm9
